Organism: Homo sapiens
Source: ChEA3 tissue library, colon
Content: genes co-expressed with the factor in samples of this tissue

Co-expressed genes (300):
CFLAR, ALPK1, ARHGAP15, XAF1, PDE4DIP, NXPE3, SZT2, CNR2, SLFN12L, KLF8, TCAF2, ZNF542P, ZNF101, TNFAIP8, KLRD1, ORAI2, PARP15, TRIM56, ZNF37BP, SLC16A7, ZNF626, MDM4, WHAMMP2, ZNF333, SYNE1,
GBP4, ZNF493, IKZF3, FCRL5, ASPA, FAM228B, CFAP69, ZSCAN30, ADAMTS4, SPATA6L, ZNF83, KIR3DX1, USP8, KYNU, SLC1A6, CLN5, DNAH7, HNRNPA1P54, CCDC144A, PPM1K, ZNF826P, NUGGC, FBXO15, HLA-DQA1, ERVW-1,
TOGARAM2, ZNF667, CCDC30, NEGR1, SSTR2, CFAP251, ZC3H11D, FGF13, NFX1, ZFP14, SLC7A14, ADAM32, ZNF445, SCRG1, HTN1, SV2B, EFCAB6, PGBD2, RNF125, SLC25A45, ZNF419, PCDHA4, TNFRSF9, ZNF559, NABP1,
CPAMD8, CYB5R5, WHAMMP3, POU5F2, ATAD3C, PLEKHA5, MCF2L2, RP5-1000K24.2, ZNF471, ZNF382, UNC80, TRAPPC3L, CYP46A1, S100PBP, CCDC122, SPTLC3, TMEM213, AP002962.1, KIF6, IQCF3, RP11-169L17.3, KCNB1, OLA1P3, CACNA1A, ZNF891,
CCL16, OR11A1, SCAND2P, ZNF527, ZFP82, KCNJ15, NXNL2, CCDC144BP, BEND2, C2CD3, ZKSCAN3, LDHAL6CP, INTU, TTC7B, MAGI2, TRMT9B, TIGD1, CCDC169, TCTN1, RHD, CTD-2554C21.2, YWHAQP5, HTRA4, RGSL1, L3MBTL4,
ARHGAP28, GLB1L3, COL28A1, CASP14, GPR137C, TPH2, TP63, MGAT4C, ZNF562, LRCH3, FAM241A, GALR1, HRH4, PIK3C3, TMEM156, DRC8, CYP4F8, GRM1, FBXL20, ESR2, ABCA9, AC008072.1, FRK, GPR82, RP11-484L7.2,
ZNF26, CACNB4, LRRC69, TMC2, AP006285.1, AP006285.2, RILPL1, ZYG11A, PKD1L2, PINLYP, ZNF780A, EPPIN, GCSAML, CD84, NTRK3, NANOG, OPRM1, CICP27, ZNF675, APOL4, LPIN1, RP11-44F14.1, HYDIN, PLA2G2C, UNC13C,
CTCFL, DYNAP, SLC15A2, LINC02898, ZNF224, C2orf92, SRGAP2C, HEPACAM, TERB1, RPS4XP5, SEC14L6, POTEC, FTO, RPS6KA5, PLEKHA1, ZNF774, GTF2IP7, ZNF506, CCDC125, ST3GAL2, USP15, VNN3P, SCART1, PGBD4, ZNF225,
ZNF480, ZFP42, LCLAT1, RNF115, SHISAL2A, DNMT3A, CFAP221, ZDHHC15, ACOXL, GLIPR1L2, AKR1B15, PDE11A, RP11-386I23.1, GTF2IRD2, SLC35E3, ADGRD2, TTC34, ZNF99, FAM186A, ZNF844, ZNF788P, ATXN3, ZNF37A, MORN3, EML6,
BTBD7P1, CSMD3, NPFFR1, RPH3A, ST8SIA5, PLEKHD1, ZNF677, MX2, MTRFR, TMEM154, RP11-307A17.2, ZNF383, P2RX5-TAX1BP3, HELB, ANKRD7, CACNG8, CYSLTR1, L2HGDH, SCD5, IDO2, SLC19A4P, FAM227A, RP11-402K9.1, ZNF611, TECRL,
SAG, CEP126, OR7D2, KCNMB3, SULT1C5P, BSND, TCF23, TMPRSS11B, AP003068.18, ANKRD20A3P, CTD-2062F14.2, RP11-58E21.1, AL023806.1, MTO1, EYS, KIN, TEX35, ITK, SLITRK5, NOS1, HTN3, AC008132.13, EFCAB3, TMEM78, KCNA7,
ZNF529, C8orf34, CSMD2, GNRHR2, PPP5D1P, CFAP107, ARL10, FBXW12, MPV17L, SPN, ADAMTS16, CD300LD, ANKRD20A8P, RP11-574M7.1, ZNF486, ZNF549, PRDM14, RP11-9J18.1, CLLU1, MAN1C1, ARHGAP22, SRGAP1, CFAP74, SRD5A1, ANKRD20A19P

Transcription factor: SP100 (SP100 nuclear body protein)
